Transcription factor: NME2 (NME/NM23 nucleoside diphosphate kinase 2)
Species: Homo sapiens
Database: ChEA3 tissue library, osteoblast
Content: genes co-expressed with the factor in samples of this tissue

Co-expressed genes (300):
FAU, NHP2, MRPL12, MRPL43, TRMT112, RGS10, MRPS12, ELP5, MRPS11, RPL27, POLR2F, SSNA1, MRPL52, C19orf53, AP2S1, PARK7, RPLP2, SNRPD2, MRPL28, SF3B5, COX4I1, ATP5MC1, RPS21, PQBP1, GADD45GIP1,
NDUFB11, COX5A, NDUFS8, PSMB4, EIF3K, NDUFB9, COX8A, NAA10, DGUOK, PRDX5, GFER, EEF1B2, XTBD1, AURKAIP1, NDUFB10, RPL35A, HINT1, ATP5MG, UFD1, PHF5A, COPE, NAXE, NME1, RPL24, GSTP1,
NDUFAF3, NDUFA13, RPL29, ATP5MC2, MICOS13, DNPH1, RANGRF, GEMIN7, ZMAT5, TRAPPC2L, MRPS18A, RPL36, SNRPC, MRPL2, MRPL46, UQCRQ, RPS29, PRELID1, COX6A1, PDRG1, RPL19, MRPS7, MRPS15, MRPL21, CISD3,
PSMB6, COA4, SRA1, ERH, CHCHD2, DMAC1, SCNM1, POLR2I, MIEN1, RPS15, APRT, PSMB3, BABAM1, MRPL14, EXOSC5, PAFAH1B3, HIGD2A, MRPL54, NTMT1, CYC1, SUPT4H1, MRPL11, ATP5MC3, PEX39, TIMM17B,
POP7, MVB12A, POLE4, SLX9, MRPS23, MRPS34, PIN1, NDUFA11, MRPS24, ZNF511, TOMM6, MRPL22, NDUFS3, RPS16, SNU13, UBA52, SDHB, MRPL41, POP4, RPL35, COMMD4, RPL26L1, NUTF2, LENG1, EMC4,
DCXR, CUTA, NDUFA8, NEDD8, SPATA24, BTF3, SAC3D1, RPL18A, ELOB, NDUFS6, PHPT1, RNF25, BID, STOML2, TBCA, NUBP2, RNF181, COA3, PFDN2, FAM241B, ANAPC15, TMEM141, UBTD1, UQCC3, RPS11,
NPM3, PSMA6, DTYMK, NDUFV2, PPIH, RPS18, ARL6IP4, RPS13, LAMTOR1, PFDN5, UXT, HSBP1, CDKN2A, PSME2, SRP14, STRA13, ATP5PD, ITPA, ZNF593, C11orf98, PGP, UQCR10, NOL12, RPS7, EXOSC4,
PHB1, MRPS26, HAUS1, RPS10, CIAO2B, SLC50A1, ISG15, PSMB7, C1QBP, APOC1, CENPM, SDHAF1, EEF1D, NCBP2AS2, UQCC2, RPL38, MTFP1, RPP25L, MIF, TEN1, RPL27A, RNF5, UBXN1, BRMS1, SNRNP25,
NABP2, ELP6, LDHB, POLR2J4, RPL12, USE1, NDUFA3, NDUFB7, NT5C, MRPL27, RPL32, RPL13P12, LYAR, PSMA7, RPUSD3, RPL34, MRPL16, ORMDL2, DGCR6L, CFAP20, MRPL55, HSCB, EMC9, THAP7, HSD17B10,
GET3, PSMD4, COMMD9, ECHS1, TIMM8B, UQCRH, RPP21, STX8, COPS9, RPS6KB2, ECSCR, BOLA2, NDUFAF2, OVCA2, PPCDC, MEA1, MYL6B, PTTG1, EDF1, TIMM10, SNRPD3, COX14, TMEM14C, PDZD11, SDHAF4,
PSMB1, LSM2, MRPL9, PSPHP1, ISG20, TMEM18, COX7A2L, MZT2B, DEFA1, UQCRFS1, LYRM4, MRPL23, RPL18, PSMC5, CLTA, LSM4, CCDC51, ANAPC11, IFI27, RPS5, HINT2, PSMA2, POLR2G, AC012314.1, AC012314.2,
AC012314.3, AC012314.4, AC012314.5, AC012314.6, CIB2, ATP5MF, SCAND1, IDH3G, EXOSC7, MACROD1, CKS1B, BANF1, TSFM, EIF3G, PXMP2, RPL37A, MRPL45, TTC1, COX5B, RAB5IF, SURF2, RPL30, EXOSC1, RPL10A, FBL
